amino-acid betaine catabolic process
Homo sapiens, Gene Ontology annotations

The chemical reactions and pathways resulting in the breakdown of any betaine, the N-trimethyl derivative of an amino acid.

Identifier: GO:0006579
Synonyms: betaine breakdown; betaine catabolic process; betaine catabolism; betaine degradation
Parent terms: is a amino-acid betaine metabolic process; is a modified amino acid catabolic process
Child terms with annotated genes: carnitine catabolic process (1)
Aspect: biological process
Evidence codes: IEA electronic annotation

Genes annotated directly (2):
- BHMT (betaine--homocysteine S-methyltransferase): involved in, IEA
- DMGDH (dimethylglycine dehydrogenase): involved in, IEA

Further genes annotated to more specific terms (1):
- ACADL (acyl-CoA dehydrogenase long chain)
